Cholesteatoma
Homo sapiens, miEAA, HMDD precursor

microRNAs (7):
- hsa-let-7a-1
- hsa-let-7a-2
- hsa-let-7a-3
- hsa-let-7a-5p
- hsa-mir-106b
- hsa-mir-21
- hsa-mir-221
